Organism: Canis lupus familiaris
Source: Gene Ontology annotations
Aspect: cellular component
Evidence codes: IBA biological aspect of ancestor; IEA electronic annotation

Genes annotated directly: part of, IBA; IEA (4):
- STRN4 (striatin 4)
- PDCD10 (programmed cell death 10)
- STRIP1 (striatin interacting protein 1)
- STRIP2 (striatin interacting protein 2)

Genes annotated directly: part of, IEA (7):
CTTNBP2NL, HSPE1, PPP2CA, PPP2CB, SIKE1, STK25, STK26

GO term: FAR/SIP/STRIPAK complex
A conserved protein phosphatase type 2A complex which contains a protein phosphatase type 2A, a protein phosphatase regulatory subunit, a striatin, an FHA domain protein and other subunits (at least six proteins). In fission yeast this complex negatively regulate the septation initiation network at the spindle pole body.
Identifier: GO:0090443
Synonyms: SIN inhibitory phosphatase (SIP) complex; SIN inhibitory phosphatase complex; SIP complex; striatin interacting phosphatase and kinase complex
Parent terms: is a protein-containing complex
